Gene list: LINC01851
Species: Homo sapiens
Database: Enrichr library lncHUB lncRNA Co-Expression
Set type: genes whose expression correlates most with the named gene across public RNA-seq samples
Resource: https://amp.pharm.mssm.edu/lnchub/

Genes (100):
ADAM32 ADAT2 AGO2 ANKRD61 ARL13A ARL5B AVL9 BOLL BRWD3 CCDC122 CCDC14 CD200R1L CHCHD7 CHORDC1 COL27A1 CXCL5 CXCL8 DGKH DIAPH2 DIP2C-AS1 DNAH14 DSPP FANCB FOXI3 FRK
FSIP2 GCNT7 GDAP2 GPCPD1 GPR82 HYCC2 INO80D INTS6 KDM7A LCOR LDHAL6B MMS22L MTRNR2L4 N4BP2L2 NFAT5 OCLM OR10A2 OR10A5 OR10D3 OR13H1 OR1J1 OR8D2 PBOV1 PLCB4 PLEKHA8
POF1B POU5F2 PRSS48 PTBP3 PTCH2 PURB PUS7L RBM12B RBM41 RLIM ROCK2 SFT2D2 SHPRH SKIL SLC60A2 SLC9C1 SLX4IP SPATA12 SPDYE1 SPDYE5 SPRY3 SUGT1 TAF1D TAS2R13 TAS2R19
TAS2R30 TAS2R4 TAS2R46 TAS2R50 TXNDC8 TYW5 UBE3D UBN2 USP45 VMA21 WDR74 XIAP XPO4 ZMYM2 ZNF121 ZNF124 ZNF280C ZNF283 ZNF451 ZNF460 ZNF518A ZNF674 ZNF724 ZNF81 ZNF891
